Organism: Mus musculus
Source: miEAA, miRWalk Pathways mature

microRNAs (1):
mmu-miR-324-3p

microRNA set: WP2184 Purine metabolism
